microRNA set: Tnks2
Species: Mus musculus
Database: miEAA, miRTarBase mature

microRNAs (3):
- mmu-miR-124-3p
- mmu-miR-26a-5p
- mmu-miR-340-5p
